positive regulation of mitotic cell cycle phase transition
Homo sapiens, Harmonizome dataset GO Biological Process Annotations 2023

Any process that activates or increases the frequency, rate or extent of mitotic cell cycle phase transition. (Gene Ontology, GO_1901992)

Link: http://amigo.geneontology.org/amigo/term/GO_1901992
Set type: biological process
Association: gene-biological process associations from curated gene annotations
Measurement: association by literature curation

Genes (64):
- ADAM17 (ADAM metallopeptidase domain 17)
- ADAMTS1 (ADAM metallopeptidase with thrombospondin type 1 motif 1)
- AIF1 (allograft inflammatory factor 1)
- AKT1 (AKT serine/threonine kinase 1)
- ANAPC11 (anaphase promoting complex subunit 11)
- ANAPC5 (anaphase promoting complex subunit 5)
- ANAPC7 (anaphase promoting complex subunit 7)
- ANKRD17 (ankyrin repeat domain 17)
- ANXA1 (annexin A1)
- BRD4 (bromodomain containing 4)
- CCNB1 (cyclin B1)
- CCND1 (cyclin D1)
- CCND2 (cyclin D2)
- CDC16 (cell division cycle 16)
- CDC20 (cell division cycle 20)
- CDC23 (cell division cycle 23)
- CDC25A (cell division cycle 25A)
- CDC25B (cell division cycle 25B)
- CDC25C (cell division cycle 25C)
- CDC7 (cell division cycle 7)
- CDCA5 (cell division cycle associated 5)
- CDK1 (cyclin dependent kinase 1)
- CDK4 (cyclin dependent kinase 4)
- CPAP (centrosome assembly and centriole elongation protein)
- CPSF3 (cleavage and polyadenylation specific factor 3)
- CUL3 (cullin 3)
- DBF4B (DBF4B-CDC7 kinase regulatory subunit)
- DDX3X (DEAD-box helicase 3 X-linked)
- DLGAP5 (DLG associated protein 5)
- EGFR (epidermal growth factor receptor)
- EIF4G1 (eukaryotic translation initiation factor 4 gamma 1)
- ESPL1 (extra spindle pole bodies like 1, separase)
- FBXO5 (F-box protein 5)
- FGF10 (fibroblast growth factor 10)
- HYAL1 (hyaluronidase 1)
- KLHL18 (kelch like family member 18)
- KMT2E (lysine methyltransferase 2E (inactive))
- LSM10 (LSM10, U7 small nuclear RNA associated)
- LSM11 (LSM11, U7 small nuclear RNA associated)
- MBLAC1 (metallo-beta-lactamase domain containing 1)
- MECP2 (methyl-CpG binding protein 2)
- NSMCE2 (NSE2 SUMO ligase component of SMC5/6 complex)
- PHB2 (prohibitin 2)
- PHOX2B (paired like homeobox 2B)
- PLCB1 (phospholipase C beta 1)
- RAB11A (RAB11A, member RAS oncogene family)
- RAD51B (RAD51 paralog B)
- RAD51C (RAD51 paralog C)
- RB1 (RB transcriptional corepressor 1)
- RCC2 (regulator of chromosome condensation 2)
- RDX (radixin)
- RGCC (regulator of cell cycle)
- RPTOR (regulatory associated protein of MTOR complex 1)
- RRM1 (ribonucleotide reductase catalytic subunit M1)
- RRM2 (ribonucleotide reductase regulatory subunit M2)
- RRM2B (ribonucleotide reductase regulatory TP53 inducible subunit M2B)
- SASS6 (SAS-6 centriolar assembly protein)
- STIL (STIL centriolar assembly protein)
- STOX1 (storkhead box 1)
- TFDP1 (transcription factor Dp-1)
- TNFSF13B (TNF superfamily member 13b)
- UBE2C (ubiquitin conjugating enzyme E2 C)
- UBE2E2 (ubiquitin conjugating enzyme E2 E2)
- VPS4B (vacuolar protein sorting 4 homolog B)
